# retina development in camera-type eye

Organism: Homo sapiens
Source: miEAA, miRPathDB GO Biological process mature

microRNAs (11):
hsa-miR-34c-5p, hsa-miR-140-5p, hsa-miR-2277-5p, hsa-miR-199a-5p, hsa-miR-128-1-5p, hsa-miR-29b-3p, hsa-miR-141-3p, hsa-miR-200a-3p, hsa-miR-22-3p, hsa-miR-6820-5p, hsa-miR-128-2-5p
